# Prostate Cancer, dataset: ykd5

Organism: Homo sapiens
Source: Enrichr library Enrichr Users Contributed Lists 2020
Set type: gene lists contributed by users
Resource: https://maayanlab.cloud/Enrichr

Genes (107):
- ADGRE2 (adhesion G protein-coupled receptor E2)
- ADGRE5 (adhesion G protein-coupled receptor E5)
- AOAH (acyloxyacyl hydrolase)
- APBB1IP (amyloid beta precursor protein binding family B member 1 interacting protein)
- ARHGAP30 (Rho GTPase activating protein 30)
- BCL2A1 (BCL2 related protein A1)
- BIN2 (bridging integrator 2)
- BTK (Bruton tyrosine kinase)
- C1QB (complement C1q B chain)
- C1QC (complement C1q C chain)
- CCR1 (C-C motif chemokine receptor 1)
- CCR5 (C-C motif chemokine receptor 5)
- CCRL2 (C-C motif chemokine receptor like 2)
- CD14 (CD14 molecule)
- CD300A (CD300a molecule)
- CD300C (CD300c molecule)
- CD300LF (CD300 molecule like family member f)
- CD33 (CD33 molecule)
- CD4 (CD4 molecule)
- CD53 (CD53 molecule)
- CD68 (CD68 molecule)
- CD72 (CD72 molecule)
- CD74 (CD74 molecule)
- CD86 (CD86 molecule)
- CLEC7A (C-type lectin domain containing 7A)
- CSF1R (colony stimulating factor 1 receptor)
- CSF2RA (colony stimulating factor 2 receptor subunit alpha)
- CSF3R (colony stimulating factor 3 receptor)
- CTSC (cathepsin C)
- CTSS (cathepsin S)
- CYBB (cytochrome b-245 beta chain)
- CYTH4 (cytohesin 4)
- DOCK2 (dedicator of cytokinesis 2)
- DOK2 (docking protein 2)
- EBI3 (Epstein-Barr virus induced 3)
- EVI2A (ecotropic viral integration site 2A)
- EVI2B (ecotropic viral integration site 2B)
- FCER1G (Fc epsilon receptor Ig)
- FCGR1A (Fc gamma receptor Ia)
- FCGR1BP (Fc gamma receptor Ib, pseudogene)
- FERMT3 (FERM domain containing kindlin 3)
- FGD2 (FYVE, RhoGEF and PH domain containing 2)
- FGR (FGR proto-oncogene, Src family tyrosine kinase)
- FMNL1 (formin like 1)
- FPR2 (formyl peptide receptor 2)
- FPR3 (formyl peptide receptor 3)
- GAB3 (GRB2 associated binding protein 3)
- GPR132 (G protein-coupled receptor 132)
- GPR65 (G protein-coupled receptor 65)
- GPSM3 (G protein signaling modulator 3)
- HAPLN3 (hyaluronan and proteoglycan link protein 3)
- HAVCR2 (hepatitis A virus cellular receptor 2)
- HCK (HCK proto-oncogene, Src family tyrosine kinase)
- HCLS1 (hematopoietic cell-specific Lyn substrate 1)
- IGSF6 (immunoglobulin superfamily member 6)
- IL10RA (interleukin 10 receptor subunit alpha)
- IL12RB1 (interleukin 12 receptor subunit beta 1)
- ITGAL (integrin subunit alpha L)
- ITGAM (integrin subunit alpha M)
- ITGAX (integrin subunit alpha X)
- ITGB2 (integrin subunit beta 2)
- JAK3 (Janus kinase 3)
- LAIR1 (leukocyte associated immunoglobulin like receptor 1)
- LAIR2 (leukocyte associated immunoglobulin like receptor 2)
- LAPTM5 (lysosomal protein transmembrane 5)
- LCP2 (lymphocyte cytosolic protein 2)
- LILRA1 (leukocyte immunoglobulin like receptor A1)
- LILRA2 (leukocyte immunoglobulin like receptor A2)
- LILRA3 (leukocyte immunoglobulin like receptor A3)
- LILRA4 (leukocyte immunoglobulin like receptor A4)
- LILRA6 (leukocyte immunoglobulin like receptor A6)
- LILRB1 (leukocyte immunoglobulin like receptor B1)
- LILRB2 (leukocyte immunoglobulin like receptor B2)
- LILRB5 (leukocyte immunoglobulin like receptor B5)
- LRRC25 (leucine rich repeat containing 25)
- LSP1 (lymphocyte specific protein 1)
- MNDA (myeloid cell nuclear differentiation antigen)
- MPEG1 (macrophage expressed 1)
- MS4A6A (membrane spanning 4-domains A6A)
- MS4A6E (membrane spanning 4-domains A6E)
- MS4A7 (membrane spanning 4-domains A7)
- MYO1F (myosin IF)
- NCF2 (neutrophil cytosolic factor 2)
- NCF4 (neutrophil cytosolic factor 4)
- NCKAP1L (NCK associated protein 1 like)
- NPL (N-acetylneuraminate pyruvate lyase)
- PARVG (parvin gamma)
- PIK3R5 (phosphoinositide-3-kinase regulatory subunit 5)
- PLCB2 (phospholipase C beta 2)
- PTPN22 (protein tyrosine phosphatase non-receptor type 22)
- PYHIN1 (pyrin and HIN domain family member 1)
- SAMSN1 (SAM domain, SH3 domain and nuclear localization signals 1)
- SELPLG (selectin P ligand)
- SIGLEC6 (sialic acid binding Ig like lectin 6)
- SLAMF8 (SLAM family member 8)
- SLC7A7 (solute carrier family 7 member 7)
- SLCO2B1 (solute carrier organic anion transporter family member 2B1)
- SPI1 (Spi-1 proto-oncogene)
- STK10 (serine/threonine kinase 10)
- STX11 (syntaxin 11)
- TFEC (transcription factor EC)
- THEMIS2 (thymocyte selection associated family member 2)
- TNFRSF1B (TNF receptor superfamily member 1B)
- TNFSF13B (TNF superfamily member 13b)
- TYROBP (transmembrane immune signaling adaptor TYROBP)
- WAS (WASP actin nucleation promoting factor)
- WIPF1 (WAS/WASL interacting protein family member 1)
